# negative regulation of detection of mechanical stimulus involved in sensory perception of touch

Organism: Mus musculus
Source: Gene Ontology annotations
Aspect: biological process
Evidence codes: ISO sequence orthology

Any process that stops, prevents or reduces the frequency, rate or extent of detection of mechanical stimulus involved in sensory perception of touch.

Genes annotated directly (1):
- Cacnb3 (calcium channel, voltage-dependent, beta 3 subunit): involved in, ISO

Identifier: GO:1905788
Synonyms: down regulation of detection of mechanical stimulus involved in sensory perception of touch; down regulation of perception of touch, detection of mechanical stimulus; down regulation of perception of touch, sensory detection of mechanical stimulus; down regulation of perception of touch, sensory transduction of mechanical stimulus; down regulation of sensory detection of mechanical stimulus during perception of touch; down regulation of sensory transduction of mechanical stimulus during perception of touch
Parent terms: is a negative regulation of nervous system process; is a negative regulation of response to external stimulus
Regulates: negatively regulates detection of mechanical stimulus involved in sensory perception of touch
